Organism: Homo sapiens
Source: Enrichr library PheWeb 2019
Set type: genes mapped to variants associated with a trait
Resource: http://pheweb.sph.umich.edu/

Genes (33):
ABCC8, AC011484.1, AC016251.1, AC073528.1, ADAMTS18, AKT3, ARHGAP8, BMP4, CNOT6, CPNE4, CPT1A, CTNND2, DDC, DOCK10, DSTYK, FIGNL1, GCM1, HYDIN, IKZF1, KHDRBS3, MGAT4C, MYRFL, NDFIP1, PCDH7, PITX2,
PNMA8B, PPP5D1P, PRR5-ARHGAP8, PTPRT, RP11-180C1.1, RP11-389E17.1, TRIB1, TSLP

Set: Thoracic or lumbosacral neuritis or radiculitis, unspecified
